Organism: Gallus gallus
Source: miEAA, miRBase Seed family mature

microRNAs (1):
- gga-miR-12223-3p

microRNA set: CAUCAGA
